night blindness
Drosophila melanogaster, Alliance of Genome Resources disease annotations

A retinal disease that is characterized by difficulty or the inability to see in relatively low light.

Identifier: DOID:8499
Synonyms: nyctalopia
Parent terms: is a retinal disease; is a Vision Disorders
Child terms with annotated genes: hereditary night blindness (15)
Evidence codes: IEA electronic annotation

Associated genes (4):
- Cralbp (Cellular retinaldehyde binding protein): implicated via orthology, IEA based on RLBP1 (Hsa)
- CG5958 (uncharacterized protein): implicated via orthology, IEA based on RLBP1 (Hsa)
- Galphai (G protein alpha subunit i): implicated via orthology, IEA based on GNAT1 (Hsa)
- Gprk2 (G protein-coupled receptor kinase 2): implicated via orthology, IEA based on GRK1 (Hsa)

Further genes annotated to more specific terms (13):
- nan (nanchung)
- mtt (mangetout)
- CG34357 (uncharacterized protein)
- CG31760 (uncharacterized protein)
- Nckx30C (Nckx30C)
- Trpm (Transient receptor potential cation channel, subfamily M)
- Gbeta13F (G protein beta subunit 13F)
- Ca-alpha1D (Ca[2+]-channel protein alpha[[1]] subunit D)
- CG13526 (uncharacterized protein)
- krz (kurtz)
- CG43795 (uncharacterized protein)
- smog (smog)
- Pde6 (Phosphodiesterase 6)
